Relations of Homo sapiens CTBP1 in curated interaction databases, through Pathway Commons (part 2 of 2)

CTBP1 interacts with NCLN (IntAct) [PMID 31041561]; NCOR2 (IntAct/BioGRID) [PMID 18212045, 35016035, 35831314]; NES (IntAct) [PMID 31041561]; NEXN (IntAct) [PMID 31041561]; NF2 (IntAct) [PMID 31041561]; NFATC1 (BioGRID) [PMID 27637333]; NFATC2 (BioGRID) [PMID 27637333]; NISCH (IntAct/BioGRID) [PMID 27173435]; NKX2-1 (BioGRID) [PMID 28192407]; NME2 (IntAct/BioGRID) [PMID 21988832]; NMNAT1 (IntAct) [PMID 31041561]; NMT1 (BioGRID) [PMID 36688959]; NOC2L (IntAct) [PMID 31041561]; NOL4 (IntAct/BioGRID) [PMID 24722188, 25416956, 26186194, 28514442, 33961781, 35016035]; NOL4L (IntAct/BioGRID) [PMID 21516116, 24722188, 25416956, 26186194, 28514442, 31041561 and 2 more]; NONO (IntAct) [PMID 31041561]; NOP56 (IntAct) [PMID 31041561]; NOP58 (IntAct) [PMID 31041561]; NOS1 (HPRD) [PMID 11590170]; NPM1 (IntAct) [PMID 31041561]; NR2C2 (BioGRID) [PMID 30463901]; NRIP1 (IntAct/BioGRID/HPRD) [PMID 11509661, 15060175, 17085477, 17972916, 18374649, 24722188 and 1 more]; NSF (IntAct) [PMID 31041561]; NTAQ1 (IntAct/BioGRID) [PMID 27107012]; NTRK1 (BioGRID) [PMID 25921289].
CTBP1 interacts with NUP62 (BioGRID) [PMID 36688959]; NUPR1 (BioGRID) [PMID 32780723]; OBI1 (IntAct) [PMID 31041561]; OFD1 (IntAct/BioGRID) [PMID 26638075]; ORC4 (BioGRID) [PMID 21988832]; OTUD4 (IntAct) [PMID 31041561]; PABPC1 (IntAct) [PMID 31041561]; PABPC4 (IntAct) [PMID 31041561]; PALM2AKAP2 (IntAct) [PMID 31041561]; PAN2 (IntAct/BioGRID) [PMID 27173435]; PAX5 (BioGRID) [PMID 14701752]; PCBP1 (IntAct) [PMID 31041561]; PCGF5 (IntAct/BioGRID) [PMID 27173435]; PCLO (IntAct) [PMID 35016035]; PDE6B (BioGRID) [PMID 36688959]; PEAK1 (IntAct) [PMID 31041561]; PFKFB3 (IntAct) [PMID 31041561]; PGRMC1 (IntAct) [PMID 31041561]; PHB2 (IntAct) [PMID 31041561]; PHC3 (IntAct) [PMID 31041561, 35016035]; PHLDB2 (IntAct) [PMID 31041561]; PIAS2 (IntAct/BioGRID) [PMID 24722188]; PKM (IntAct) [PMID 31041561]; PKP2 (BioGRID) [PMID 34133714]; PLCB1 (IntAct/BioGRID) [PMID 25416956].
CTBP1 interacts with PLEC (IntAct) [PMID 31041561]; PLEKHA4 (BioGRID) [PMID 31091453]; PLK1 (BioGRID) [PMID 16481748]; PLP2 (IntAct) [PMID 31041561]; PNN (BioGRID/HPRD) [PMID 15542832]; POR (IntAct) [PMID 31041561]; POTEE (IntAct) [PMID 31041561]; POTEI (IntAct) [PMID 31041561]; POTEJ (IntAct) [PMID 31041561]; POU5F1 (BioGRID) [PMID 36688959]; PPIA (IntAct) [PMID 31041561]; PPP1CA (IntAct) [PMID 31041561]; PPP1CB (IntAct) [PMID 31041561]; PPP1CC (IntAct) [PMID 31041561]; PPP1R12A (IntAct) [PMID 31041561]; PPP1R18 (IntAct) [PMID 31041561]; PPP1R9A (IntAct) [PMID 31041561]; PPP1R9B (IntAct) [PMID 31041561]; PRDM16 (IntAct/BioGRID) [PMID 30462309, 31041561, 33961781, 35016035]; PRDM2 (IntAct/BioGRID) [PMID 26186194, 28514442, 31041561, 33961781, 35016035]; PRDX1 (IntAct) [PMID 31041561]; PRDX6 (IntAct) [PMID 31041561]; PRKAA1 (IntAct/BioGRID) [PMID 25416956, 31515488]; PRKAR1A (IntAct) [PMID 31041561]; PRKCI (BioGRID) [PMID 30217970].
CTBP1 interacts with PRKN (BioGRID) [PMID 35256949, 35509820, 35987950]; PRMT1 (IntAct) [PMID 31041561]; PRMT5 (IntAct) [PMID 31041561]; PROX1 (IntAct) [PMID 31041561]; PRPF19 (IntAct/BioGRID) [PMID 31041561, 34133714]; PRPF31 (IntAct) [PMID 31041561]; PRPF6 (BioGRID) [PMID 34133714]; PRR12 (IntAct) [PMID 35016035]; PRRC2A (IntAct) [PMID 31041561]; PRRC2B (BioGRID) [PMID 34133714]; PRTN3 (BioGRID) [PMID 33961781]; PRUNE2 (IntAct) [PMID 31041561]; PSMC2 (IntAct) [PMID 31041561]; PSMC5 (IntAct) [PMID 31041561]; PSMF1 (BioGRID) [PMID 36688959]; RAB10 (IntAct) [PMID 31041561]; RAB11A (IntAct) [PMID 31041561]; RAB1A (IntAct) [PMID 31041561]; RAB1B (IntAct) [PMID 31041561]; RAB2A (IntAct) [PMID 31041561]; RAB5C (IntAct) [PMID 31041561]; RAB7A (IntAct) [PMID 31041561]; RACK1 (IntAct) [PMID 31041561]; RAI14 (IntAct) [PMID 31041561]; RAI2 (IntAct/BioGRID) [PMID 24722188, 35016035].
CTBP1 interacts with RANBP9 (IntAct) [PMID 31041561]; RB1 (IntAct/BioGRID/HPRD) [PMID 11583618, 26186194, 28514442, 33961781, 35016035]; RBBP4 (IntAct/BioGRID) [PMID 31041561, 35271311]; RBBP5 (IntAct/BioGRID) [PMID 21900206]; RBBP7 (IntAct) [PMID 31041561]; RBBP8 (IntAct/DIP/BioGRID/HPRD) [PMID 9535825, 10196224, 10449734, 16287852, 26807646, 31636387]; RBL1 (IntAct/BioGRID) [PMID 26186194, 28514442, 33961781]; RBL2 (BioGRID) [PMID 21102443]; RBM10 (IntAct) [PMID 31041561]; RBM14 (IntAct/BioGRID) [PMID 28514442, 30217970, 31041561, 33961781, 36688959]; RBM17 (IntAct) [PMID 31041561]; RBM22 (BioGRID) [PMID 34133714]; RBM4B (IntAct) [PMID 35016035]; RBMX (IntAct) [PMID 31041561]; RCC1 (BioGRID) [PMID 36688959]; RCC2 (BioGRID) [PMID 36688959]; RCN2 (IntAct) [PMID 31041561]; RCOR1 (IntAct/BioGRID) [PMID 17967884, 19242095, 25228645, 26186194, 28514442, 28947780 and 3 more]; RCOR2 (IntAct/BioGRID) [PMID 26186194, 28514442, 33961781]; RCOR3 (IntAct/BioGRID) [PMID 26186194, 28514442, 31041561, 33961781]; RECQL4 (BioGRID) [PMID 29229926]; RESF1 (IntAct) [PMID 35016035]; RGPD5 (IntAct) [PMID 35016035]; RGPD6 (IntAct) [PMID 35016035]; RIF1 (IntAct) [PMID 31041561].
CTBP1 interacts with RING1 (IntAct) [PMID 31041561]; RIOK1 (IntAct) [PMID 31041561]; RIPK4 (IntAct) [PMID 35914814]; RND3 (BioGRID) [PMID 31871319]; RNF111 (BioGRID) [PMID 24722188]; RNF2 (IntAct) [PMID 31041561]; RPA1 (BioGRID) [PMID 36688959]; RPL10 (IntAct) [PMID 31041561]; RPL10A (IntAct) [PMID 31041561]; RPL11 (IntAct) [PMID 31041561]; RPL12 (IntAct) [PMID 31041561]; RPL13 (IntAct) [PMID 31041561]; RPL13A (IntAct) [PMID 31041561]; RPL14 (IntAct) [PMID 31041561]; RPL15 (IntAct) [PMID 31041561]; RPL17 (IntAct) [PMID 31041561]; RPL18 (IntAct) [PMID 31041561]; RPL18A (IntAct) [PMID 31041561]; RPL19 (IntAct) [PMID 31041561]; RPL21 (IntAct) [PMID 31041561]; RPL22 (IntAct) [PMID 31041561]; RPL23 (IntAct) [PMID 31041561]; RPL23A (IntAct) [PMID 31041561]; RPL24 (IntAct) [PMID 31041561]; RPL26L1 (IntAct) [PMID 31041561].
CTBP1 interacts with RPL27 (IntAct) [PMID 31041561]; RPL27A (IntAct) [PMID 31041561]; RPL28 (IntAct) [PMID 31041561]; RPL29 (IntAct) [PMID 31041561]; RPL3 (IntAct) [PMID 31041561]; RPL30 (IntAct) [PMID 31041561]; RPL31 (IntAct) [PMID 31041561]; RPL32 (IntAct) [PMID 31041561]; RPL35 (IntAct) [PMID 31041561]; RPL35A (IntAct) [PMID 31041561]; RPL36 (IntAct) [PMID 31041561]; RPL37A (IntAct) [PMID 31041561]; RPL38 (IntAct) [PMID 31041561]; RPL4 (IntAct) [PMID 31041561]; RPL5 (IntAct) [PMID 31041561]; RPL6 (IntAct) [PMID 31041561]; RPL7 (IntAct) [PMID 31041561]; RPL7A (IntAct) [PMID 31041561]; RPL8 (IntAct) [PMID 31041561]; RPL9 (IntAct) [PMID 31041561]; RPL9P7 (IntAct) [PMID 31041561]; RPL9P8 (IntAct) [PMID 31041561]; RPLP0 (IntAct) [PMID 31041561]; RPLP1 (IntAct) [PMID 31041561]; RPLP2 (IntAct) [PMID 31041561].
CTBP1 interacts with RPN1 (IntAct) [PMID 31041561]; RPN2 (IntAct) [PMID 31041561]; RPS10 (IntAct) [PMID 31041561]; RPS11 (IntAct) [PMID 31041561]; RPS12 (IntAct) [PMID 31041561]; RPS13 (IntAct) [PMID 31041561]; RPS14 (IntAct) [PMID 31041561]; RPS15 (IntAct) [PMID 31041561]; RPS15A (IntAct) [PMID 31041561]; RPS16 (IntAct) [PMID 31041561]; RPS17 (IntAct) [PMID 31041561]; RPS18 (IntAct) [PMID 31041561]; RPS19 (IntAct) [PMID 31041561]; RPS2 (IntAct) [PMID 31041561]; RPS20 (IntAct) [PMID 31041561]; RPS21 (IntAct) [PMID 31041561]; RPS23 (IntAct) [PMID 31041561]; RPS25 (IntAct) [PMID 31041561]; RPS26 (IntAct) [PMID 31041561]; RPS27A (IntAct) [PMID 31041561]; RPS27L (IntAct) [PMID 31041561]; RPS28 (IntAct) [PMID 31041561]; RPS29 (IntAct) [PMID 31041561]; RPS3 (IntAct) [PMID 31041561]; RPS3A (IntAct) [PMID 31041561].
CTBP1 interacts with RPS4X (IntAct) [PMID 31041561]; RPS5 (IntAct) [PMID 31041561]; RPS6 (IntAct) [PMID 31041561]; RPS6KA1 (BioGRID) [PMID 36688959]; RPS6KA3 (BioGRID) [PMID 31678930]; RPS6KB1 (BioGRID) [PMID 36688959]; RPS7 (IntAct) [PMID 31041561]; RPS8 (IntAct) [PMID 31041561]; RPS9 (IntAct) [PMID 31041561]; RREB1 (IntAct/BioGRID) [PMID 17967884, 26186194, 28514442, 31041561, 33961781, 35016035]; RRP1B (IntAct) [PMID 31041561]; RTN3 (IntAct) [PMID 31041561]; RTN4 (BioGRID) [PMID 36688959]; RUNX1 (BioGRID) [PMID 15897867]; RUVBL1 (IntAct) [PMID 31041561]; RUVBL2 (IntAct) [PMID 31041561]; S100A6 (IntAct) [PMID 31041561]; SAP30 (BioGRID) [PMID 36688959]; SAR1B (BioGRID) [PMID 35844135]; SART3 (BioGRID) [PMID 34133714]; SATB1 (BioGRID) [PMID 19103759, 36688959]; SCAMP2 (IntAct) [PMID 31041561]; SCAMP3 (IntAct) [PMID 31041561]; SCARB2 (IntAct) [PMID 31041561]; SCRN2 (BioGRID) [PMID 36688959].
CTBP1 interacts with SCYL2 (IntAct) [PMID 31041561]; SEC16A (IntAct) [PMID 35016035]; SEC22B (IntAct) [PMID 31041561]; SEC61A1 (IntAct) [PMID 31041561]; SEPTIN10 (IntAct) [PMID 31041561]; SEPTIN9 (IntAct) [PMID 31041561]; SERBP1 (IntAct) [PMID 31041561]; SERPINA4 (BioGRID) [PMID 33961781]; SERPINH1 (BioGRID) [PMID 17546044]; SF1 (BioGRID) [PMID 34133714]; SF3B1 (IntAct) [PMID 31041561]; SF3B2 (IntAct) [PMID 31041561]; SF3B3 (IntAct) [PMID 31041561]; SF3B6 (IntAct) [PMID 31041561]; SFPQ (IntAct/BioGRID) [PMID 31041561, 34133714, 35831314]; SH3BGRL3 (IntAct) [PMID 31041561]; SIN3A (BioGRID/HPRD) [PMID 10766745, 36688959]; SIPA1L1 (IntAct) [PMID 31041561]; SKIC8 (IntAct) [PMID 31041561]; SKP1 (IntAct/BioGRID) [PMID 31041561, 36688959]; SLAIN2 (IntAct) [PMID 31041561]; SLC25A6 (IntAct) [PMID 31041561]; SLC2A1 (IntAct) [PMID 31041561]; SLC35F2 (BioGRID) [PMID 35271311]; SLC3A2 (IntAct) [PMID 31041561].
CTBP1 interacts with SLTM (IntAct) [PMID 31041561]; SMAD6 (BioGRID) [PMID 14645520, 24850914]; SMN1 (IntAct) [PMID 31041561]; SMN2 (IntAct) [PMID 31041561]; SNAI2 (BioGRID) [PMID 30612578]; SND1 (IntAct) [PMID 31041561]; SNRPD1 (IntAct) [PMID 31041561]; SNRPD2 (IntAct) [PMID 31041561]; SNRPE (IntAct) [PMID 31041561]; SNRPN (IntAct/BioGRID) [PMID 24722188, 34133714]; SNU13 (IntAct) [PMID 31041561]; SNW1 (BioGRID) [PMID 34133714]; SNX9 (BioGRID) [PMID 36688959]; SOBP (IntAct/BioGRID) [PMID 21900206, 31041561]; SORBS2 (IntAct) [PMID 31041561]; SORT1 (IntAct) [PMID 31041561]; SOWAHA (IntAct/BioGRID) [PMID 27173435]; SOX2 (BioGRID) [PMID 21532573]; SOX6 (IntAct/BioGRID) [PMID 35140242]; SP1 (BioGRID) [PMID 16036112, 35831314]; SPATS2L (IntAct) [PMID 31041561]; SPECC1 (IntAct) [PMID 31041561]; SPECC1L (IntAct) [PMID 31041561]; SPEN (BioGRID) [PMID 16287852]; SPIN1 (IntAct) [PMID 31041561].
CTBP1 interacts with SPIN3 (IntAct) [PMID 31041561]; SPINDOC (IntAct) [PMID 31041561]; SPTAN1 (IntAct) [PMID 31041561]; SPTBN1 (IntAct) [PMID 31041561]; SQSTM1 (IntAct) [PMID 31041561]; SRGAP2 (IntAct) [PMID 31041561]; SRP68 (IntAct) [PMID 31041561]; SRPRA (IntAct) [PMID 31041561]; SRRM2 (BioGRID) [PMID 36688959]; SRSF1 (IntAct) [PMID 31041561]; SRSF3 (IntAct) [PMID 31041561]; SRSF7 (IntAct) [PMID 31041561]; SSH2 (IntAct) [PMID 31041561]; SSNA1 (BioGRID) [PMID 26344197]; SSR3 (IntAct) [PMID 31041561]; SSR4 (IntAct) [PMID 31041561]; SSRP1 (IntAct) [PMID 31041561]; STK38 (IntAct) [PMID 31041561]; STK38L (IntAct) [PMID 31041561]; STT3A (IntAct) [PMID 31041561]; STX7 (IntAct) [PMID 31041561]; SUB1 (IntAct) [PMID 31041561]; SUPT16H (IntAct) [PMID 31041561]; SURF4 (IntAct) [PMID 31041561]; SVIL (IntAct) [PMID 31041561].
CTBP1 interacts with SYNCRIP (IntAct) [PMID 31041561]; SYNM (IntAct) [PMID 31041561]; SYNPO (IntAct) [PMID 31041561]; SYPL1 (IntAct) [PMID 31041561]; SYVN1 (BioGRID) [PMID 36688959]; TAB1 (IntAct) [PMID 31041561]; TAB2 (IntAct) [PMID 31041561]; TAB3 (IntAct) [PMID 31041561]; TAF15 (IntAct) [PMID 31041561]; TBL1X (BioGRID) [PMID 18374649]; TBL1XR1 (BioGRID) [PMID 35831314]; TBP (BioGRID) [PMID 11959865]; TCF4 (IntAct/BioGRID) [PMID 20211142, 24722188]; TCF7L2 (BIND/BioGRID) [PMID 12711682, 15525529, 26350900]; TEAD4 (BioGRID) [PMID 27107012]; TERF2 (IntAct/BioGRID) [PMID 21044950]; TERF2IP (IntAct/BioGRID) [PMID 21044950]; TFAP2A (IntAct) [PMID 24835590]; TFAP4 (BioGRID) [PMID 19505873]; TFRC (IntAct) [PMID 31041561]; TGFB1 (BioGRID) [PMID 27684187]; TGIF1 (IntAct/BioGRID/HPRD) [PMID 10995736, 20361981, 25416956, 25910212]; THAP11 (IntAct/BioGRID) [PMID 21988832, 31041561, 33961781, 36688959]; THRAP3 (IntAct) [PMID 31041561]; THY1 (IntAct) [PMID 31041561].
CTBP1 interacts with TIPARP (BioGRID) [PMID 35439318]; TJP1 (IntAct) [PMID 31041561]; TMED10 (IntAct) [PMID 31041561]; TMED7 (IntAct) [PMID 31041561]; TMED9 (IntAct) [PMID 31041561]; TMEM43 (IntAct) [PMID 31041561]; TMOD2 (IntAct) [PMID 31041561]; TMOD3 (IntAct) [PMID 31041561]; TMPRSS4 (BioGRID) [PMID 34709727]; TMX2 (IntAct) [PMID 31041561]; TOM1L2 (IntAct) [PMID 31041561]; TOP1 (IntAct) [PMID 31041561]; TOP2A (IntAct) [PMID 31041561]; TOR2A (IntAct/BioGRID) [PMID 26186194, 28514442, 33961781]; TP53 (BioGRID) [PMID 18765668]; TPM3 (IntAct) [PMID 31041561]; TPM4 (IntAct) [PMID 31041561]; TRA2B (IntAct) [PMID 31041561]; TRIM21 (IntAct) [PMID 31041561]; TRIM25 (BioGRID) [PMID 29117863]; TRIM28 (IntAct) [PMID 31041561]; TRIM67 (BioGRID) [PMID 36215168]; TRMT61B (BioGRID) [PMID 26186194]; TRPS1 (IntAct/BioGRID) [PMID 26186194, 28514442, 31041561, 33961781, 35016035, 35271311]; TSHZ1 (IntAct) [PMID 35016035].
CTBP1 interacts with TSHZ3 (IntAct/BioGRID) [PMID 25416956, 35016035]; TUBA1A (IntAct) [PMID 31041561]; TUBA1B (IntAct) [PMID 31041561]; TUBA1C (IntAct) [PMID 31041561]; TUBA4A (IntAct) [PMID 31041561]; TUBB (IntAct) [PMID 31041561]; TUBB2A (IntAct) [PMID 31041561]; TUBB2B (IntAct) [PMID 31041561]; TUBB3 (IntAct) [PMID 31041561]; TUBB4A (IntAct) [PMID 31041561]; TUBB4B (IntAct) [PMID 31041561]; TUBB6 (IntAct) [PMID 31041561]; TUBG1 (BioGRID) [PMID 16481748]; TXN (IntAct) [PMID 31041561]; TXNRD2 (BioGRID) [PMID 36688959]; U2SURP (IntAct) [PMID 31041561]; UBE2I (BioGRID) [PMID 17967884, 34133714]; UNKL (BioGRID) [PMID 34133714]; UPF1 (IntAct) [PMID 31041561]; VAMP3 (IntAct) [PMID 31041561]; VAMP7 (IntAct) [PMID 31041561]; VCP (IntAct) [PMID 31041561]; VDAC1 (IntAct) [PMID 31041561]; VIM (IntAct) [PMID 31041561]; VIRMA (BioGRID) [PMID 29507755].
CTBP1 interacts with VLDLR (IntAct) [PMID 31041561]; WDCP (IntAct/BioGRID) [PMID 26186194, 28514442, 31041561, 33961781, 35016035]; WDR1 (BioGRID) [PMID 26344197]; WDR26 (IntAct) [PMID 31041561]; WDR77 (IntAct) [PMID 31041561]; WIZ (IntAct/BioGRID/HPRD) [PMID 16702210, 17967884, 26186194, 28514442, 31041561, 33961781 and 2 more]; YBX1 (IntAct) [PMID 31041561]; YEATS2 (IntAct) [PMID 35016035]; YPEL5 (IntAct) [PMID 31041561]; YWHAG (IntAct) [PMID 31041561]; YWHAQ (IntAct) [PMID 31041561]; ZBP1 (BioGRID) [PMID 21903422]; ZBTB18 (IntAct/BioGRID) [PMID 24722188, 28514442, 33961781, 35800763, 36414381]; ZBTB42 (BioGRID) [PMID 33961781]; ZDBF2 (IntAct) [PMID 31041561]; ZEB1 (IntAct/BioGRID/HPRD) [PMID 10359772, 10567582, 17967884, 25086746, 26186194, 28514442 and 6 more]; ZEB2 (IntAct/BioGRID/HPRD) [PMID 12714599, 16061479, 24722188, 26186194, 28514442, 31041561 and 3 more]; ZFPM2 (IntAct/HPRD) [PMID 10438528, 35016035]; ZMYM1 (IntAct) [PMID 35016035]; ZMYM2 (BioGRID) [PMID 35831314]; ZNF217 (IntAct/BioGRID) [PMID 17130829, 17967884, 18625718, 19242095, 26186194, 26496610 and 6 more]; ZNF219 (IntAct/BioGRID) [PMID 21900206]; ZNF366 (IntAct) [PMID 17085477]; ZNF462 (IntAct) [PMID 31041561]; ZNF516 (IntAct/BioGRID) [PMID 26186194, 28514442, 28947780, 31041561, 33961781, 35016035 and 1 more].
CTBP1 interacts with ZNF518A (IntAct) [PMID 35016035]; ZNF518B (IntAct) [PMID 35016035]; ZNF644 (IntAct) [PMID 31041561]; ZNF653 (IntAct) [PMID 31041561]; ZNF750 (BioGRID) [PMID 25228645]; ZYX (IntAct) [PMID 31041561].
CTBP1 is in a complex with BRCA1 (CORUM) [PMID 10196224]; CBX4 (CORUM) [PMID 12700765]; CDYL (CORUM) [PMID 12700765]; CTBP2 (CORUM) [PMID 12700765, 16287852]; EHMT1 (CORUM) [PMID 12700765]; EHMT2 (CORUM) [PMID 12700765]; HDAC1 (CORUM) [PMID 12700765, 16140033]; HDAC2 (CORUM) [PMID 12700765]; HMG20A (CORUM) [PMID 16140033]; HMG20B (CORUM) [PMID 16140033]; HSPA1A (CORUM) [PMID 16140033]; HSPA1B (CORUM) [PMID 16140033]; KDM1A (CORUM) [PMID 12700765, 16140033]; LCOR (CORUM) [PMID 12700765]; PHF21A (CORUM) [PMID 16140033]; PHF21B (CORUM) [PMID 16140033]; RBBP8 (CORUM) [PMID 10196224, 16287852]; RBPJ (CORUM) [PMID 16287852]; RCOR1 (CORUM) [PMID 12700765, 16140033]; RCOR3 (CORUM) [PMID 12700765, 16140033]; RREB1 (CORUM) [PMID 12700765, 16140033]; SPEN (CORUM) [PMID 16287852]; ZEB1 (CORUM) [PMID 12700765]; ZEB2 (CORUM) [PMID 12700765]; ZMYM2 (CORUM) [PMID 16140033].
CTBP1 is in a complex with ZNF217 (CORUM) [PMID 12700765, 16140033]; ZNF516 (CORUM) [PMID 12700765].